# regulation of mitochondrial transcription

Organism: Gallus gallus
Source: Gene Ontology annotations
Aspect: biological process
Evidence codes: IBA biological aspect of ancestor; IEA electronic annotation

Any process that modulates the frequency, rate or extent of transcription occurring in the mitochondrion.

Genes annotated directly (2):
- MTRES1 (mitochondrial transcription rescue factor 1): involved in, IBA; IEA
- MTERF3 (mitochondrial transcription termination factor 3): involved in, IBA

Genes annotated directly: involved in, IEA (4):
- A0A8V0X885
- KANSL1 (KAT8 regulatory NSL complex subunit 1)
- KANSL3 (KAT8 regulatory NSL complex subunit 3)
- METTL4 (methyltransferase like 4)

Identifier: GO:1903108
Synonyms: regulation of transcription from mitochondrial promoter
Parent terms: is a regulation of DNA-templated transcription; is a regulation of mitochondrial gene expression
Regulates: regulates mitochondrial transcription
